Organism: Rattus norvegicus
Source: Gene Ontology annotations
Aspect: biological process
Evidence codes: ISO sequence orthology

Genes annotated directly (2):
- Smarca2 (SWI/SNF related BAF chromatin remodeling complex subunit ATPase 2): acts upstream of or within, ISO
- Smarca4 (SWI/SNF related BAF chromatin remodeling complex subunit ATPase 4): acts upstream of or within, ISO

GO term: aortic smooth muscle cell differentiation
The process in which a relatively unspecialized cell acquires specialized features of a smooth muscle cell surrounding the aorta.
Identifier: GO:0035887
Parent terms: is a vascular associated smooth muscle cell differentiation
